Disease: Warburg-Cinotti Syndrome
Species: Homo sapiens
Database: Rat Genome Database disease ontology annotations
Description: A disease characterized by progressive corneal neovascularization, keloid formation, chronic skin ulcers, wasting of subcutaneous tissue, flexion contractures of the fingers, and acroosteolysis.
Identifier: DOID:9000662
Synonyms: WRCN
Parent terms: is a corneal neovascularization; is a Keloid; is a Acro-Osteolysis; is a Contracture
Evidence codes: IAGP association of genotype and phenotype

Genes annotated directly (1):
- DDR2 (discoidin domain receptor tyrosine kinase 2): IAGP from OMIM; IAGP from ClinVar PMID:17576681; IAGP from ClinVar PMID:25741868
